GO term: pyrimidine ribonucleotide metabolic process
Species: Xenopus laevis
Database: Gene Ontology annotations
Description: The chemical reactions and pathways involving a pyrimidine ribonucleotide, a compound consisting of nucleoside (a pyrimidine base linked to a ribose sugar) esterified with a phosphate group at either the 3' or 5'-hydroxyl group of the sugar.
Identifier: GO:0009218
Synonyms: pyrimidine ribonucleotide metabolism
Parent terms: is a pyrimidine nucleotide metabolic process; is a ribonucleotide metabolic process
Child terms with annotated genes: pyrimidine ribonucleotide biosynthetic process (26); CTP metabolic process (20); UMP metabolic process (11); UTP metabolic process (12)
Aspect: biological process
Evidence codes: IEA electronic annotation

Genes annotated directly (2):
- cda.L (cytidine deaminase L homeolog): acts upstream of or within, IEA
- cda.S (cytidine deaminase S homeolog): acts upstream of or within, IEA

Further genes annotated to more specific terms (26):
dhodh.L, uckl1.L, nme9.L, upp1.L, nme7.S, nme2.L, nme7.L, cad.L, upp2.S, ctps2.L, ctps1.S, ctps1.L, nme3.S, uck1.S, nme5.L, uckl1b.S, nme2.S, nme6.S, uck2.S, nme4.S, nme6.L, nme4.L, umps.L, uck2.L, nme3.L,
upp2.L
